# amount

Organism: Homo sapiens
Source: Harmonizome dataset GeneRIF Biological Term Annotations
Set type: biological term
Association: gene-biological term associations from literature-supported statements describing functions of genes
Measurement: association by literature curation

Genes (379):
ACTA2, ERAP1, NRG1, MYH11, NDUFS7, KDR, CD59, ATP1A1, TCF7L2, IL17A, BAX, MAPT, SFTPA1, IREB2, PDGFRA, CXCL9, ELAVL4, WT1, CYP7A1, SEMA3F, EGF, AMH, SMARCC1, AKAP9, LCAT,
CD8A, TERC, MPO, COTL1, TXNRD1, GAD2, SNCA, CLCN3, FOXP3, NME1, PSEN1, SREBF1, CALB2, TXN, APBB1, DAB1, IL10, B3GAT1, MT3, ACAN, TNFSF10, TERT, ELANE, MTHFR, ADA,
MIR519B, NPM1, THBS1, CLOCK, MSR1, CXCL10, F7, EMP2, BCL2, F5, CTSL, GNE, IFNA1, IDE, ICOS, LRP6, GDNF, DEGS1, SLC34A2, ESR1, BMP6, CASP9, DYSF, HTRA1, TP53,
MRTFA, CD274, NPC2, PROM1, SLC6A6, NRAS, CTSD, TNF, ROR2, PLG, STUB1, SOX2, LCN2, FLT4, ATMIN, CALCA, CCDC50, PAPPA, CD40, TNFSF13B, DKK1, IGF1R, ADM, HMGB1, GCG,
SMN2, CCNE2, CSK, CCL11, TTR, SLC4A1, INS, PNPLA2, GAD1, IL2, SLAMF1, CDKN1A, CD86, HSD11B1, AKT1, ITLN1, TLR2, SHARPIN, FTMT, MAPK1, RBP4, LEP, ACP1, UGT2B17, MMP2,
MC4R, PPARG, SERTAD1, CD1D, PDGFRB, IGF1, GPX1, EDNRA, TRH, ID2, CTNNB1, RAD18, PCNA, MUC5AC, TGFB1, IL1B, ADAMTS7, NR3C1, TNFRSF6B, HLA-G, NFATC2, SBDS, IGF2, KCND2, MAPK14,
UCHL1, AHSP, IL6, F13B, CETN2, FLT1, SGMS1, F2R, AVP, NRTN, FTO, SLC6A8, MTERF1, IRF9, SMARCB1, TNFRSF13B, CRYGD, SHH, TFAM, COL4A1, VEGFA, POU5F1, EDNRB, E2F1, HIF1A,
TLR7, MMP9, DEFA3, ADGRL1, ARHGAP32, SMARCC2, HBB, CHKB, APAF1, STAT6, NPY, TOP2A, CROT, FN1, CXCL11, PRDX3, GRIA2, HTR1A, PTPN6, CBX5, STAT1, HGF, SRSF6, BUB1B, FASLG,
HP, CEACAM6, RELA, MYD88, PCSK9, TARDBP, SMN1, TLR9, IRF3, CRYAB, TNFRSF11B, HFE, MIR146A, CFTR, TGM2, HSPD1, C5, F3, DPP4, IL2RG, DNAJB1, CHRNA5, NFIC, BDNF, HLA-F,
RB1, VRK1, ERCC6, CD33, NAT2, SLC1A2, CEACAM5, CD36, MSH2, MYC, MARCHF9, XPA, CCL2, ADH1B, MVP, COPS5, PADI2, PIN1, ALDH2, LPL, PHGDH, ZBTB16, HBA1, TNFSF4, IPO8,
GSTT1, APOBEC3G, CALM1, LMNA, S100B, PON1, HBA2, PARP1, APP, KL, CDK6, PTGS2, UPF1, F13A1, INSR, PPIA, TCN2, CREBBP, OPRM1, NDUFAF4, KCNQ2, OGT, EDA, AIRE, GPR37,
NOS1, BMP15, EGFR, CNTROB, ERBB2, KCNMA1, MYRIP, HSPBP1, NOS3, CCNE1, RAB27A, FGF2, ABCB1, PARG, ADIPOQ, OSM, S100A4, ATP4A, FSHR, ELAVL1, NKX2-1, CPB2, GIPC1, TET1, CAPN3,
ADAM10, IGHE, CD79B, SOD1, MAPK3, DEFA1, PDCD1, HSF1, MIR375, JAK2, IL18, VCAN, TYMP, TRA2B, CAV1, LRP1, RAB8A, XRCC5, CASP3, CRABP1, OLR1, DRD2, PRKCA, SMARCE1, MUC1,
PRDX1, ITCH, B3GALT5, TLR4, GBA1, CD163, GDF5, PLTP, MIR448, MMP3, TAC1, RNF168, CYSLTR2, ING2, AR, CXCL8, TAS2R38, ATP1B2, CDKN1B, ATM, CCR5, APOE, HNF1B, GIP, IGFBP3,
MRPL44, CYP26A1, SLC30A1, XPO7, TNFSF11, ALK, MYBPC1, C9, IL25, CD40LG, XYLT1, GH1, MAD2L1, KPNB1, VDR, ALOX5, GHRL, SGTA, PEMT, PNN, THRB, BAK1, IFNG, GSTM1, IGH,
CBX1, TBCA, DCLRE1B, SMAD7
